X-linked amelogenesis imperfecta hypoplastic/hypomaturation 2
Homo sapiens, Rat Genome Database disease ontology annotations

An amelogenesis imperfecta associated with mutation in a gene in the Xq22-q28 region.

Identifier: DOID:0110059
Synonyms: AIH3; amelogenesis imperfecta 3, hypoplastic type; amelogenesis imperfecta type IE X-linked 2; Atrophodermia reticulata; Atrophodermia reticulata symmetrica faciei; Atrophodermia vermiculata
Parent terms: is a amelogenesis imperfecta; is a syndrome; is a keratosis follicularis; is a Multiple Abnormalities
Evidence codes: IAGP association of genotype and phenotype

Genes annotated directly (12):
- ADNP (activity dependent neuroprotector homeobox): IAGP from ClinVar PMID:25741868
- ARID1B (AT-rich interaction domain 1B): IAGP from ClinVar PMID:22426309
- ARSL (arylsulfatase L): IAGP from ClinVar PMID:16199547
- BRAF (B-Raf proto-oncogene, serine/threonine kinase): IAGP from ClinVar PMID:16439621
- CSNK2A1 (casein kinase 2 alpha 1): IAGP from ClinVar
- DHDDS (dehydrodolichyl diphosphate synthase subunit): IAGP from ClinVar PMID:28492532
- MAP2K1 (mitogen-activated protein kinase kinase 1): IAGP from ClinVar PMID:12370306
- MTOR (mechanistic target of rapamycin kinase): IAGP from ClinVar PMID:23636326
- PHIP (PHIP subunit of CUL4-Ring ligase complex): IAGP from ClinVar
- PLCG1 (phospholipase C gamma 1): IAGP from ClinVar PMID:25741868
- SACK1H (scaffolding CK1 anchoring protein H): IAGP from ClinVar
- STXBP1 (syntaxin binding protein 1): IAGP from ClinVar; IAGP from ClinVar PMID:23708187
